Gene list: TG(20:0/20:5(5Z,8Z,11Z,14Z,17Z)/20:4(5Z,8Z,11Z,14Z))
Species: Homo sapiens
Database: Harmonizome dataset HMDB Metabolites of Enzymes
Link: http://www.hmdb.ca/metabolites/HMDB46168
Set type: metabolite
Association: protein-metabolite associations by manual literature curation
Measurement: association by literature curation

Genes (34):
- PNPLA3 (patatin like domain 3, 1-acylglycerol-3-phosphate O-acyltransferase)
- LIPF (lipase F, gastric type)
- LIPE (lipase E, hormone sensitive type)
- LIPA (lipase A, lysosomal acid type)
- APOB (apolipoprotein B)
- LIPG (lipase G, endothelial type)
- DGAT2 (diacylglycerol O-acyltransferase 2)
- CETP (cholesteryl ester transfer protein)
- MOGAT1 (monoacylglycerol O-acyltransferase 1)
- MTTP (microsomal triglyceride transfer protein)
- APOE (apolipoprotein E)
- SLC27A1 (solute carrier family 27 member 1)
- LIPC (lipase C, hepatic type)
- MOGAT2 (monoacylglycerol O-acyltransferase 2)
- LPL (lipoprotein lipase)
- DGAT1 (diacylglycerol O-acyltransferase 1)
- PNLIPRP2 (pancreatic lipase related protein 2 (gene/pseudogene))
- CES1 (carboxylesterase 1)
- CEL (carboxyl ester lipase)
- P4HB (prolyl 4-hydroxylase subunit beta)
- APOC3 (apolipoprotein C3)
- MOGAT3 (monoacylglycerol O-acyltransferase 3)
- APOA4 (apolipoprotein A4)
- CD36 (CD36 molecule (CD36 blood group))
- PLB1 (phospholipase B1)
- MGLL (monoglyceride lipase)
- CPT1B (carnitine palmitoyltransferase 1B)
- APOA1 (apolipoprotein A1)
- PNLIP (pancreatic lipase)
- PNPLA4 (patatin like domain 4, phospholipase and triacylglycerol lipase)
- PNLIPRP1 (pancreatic lipase related protein 1)
- CPT1A (carnitine palmitoyltransferase 1A)
- CPT2 (carnitine palmitoyltransferase 2)
- APOA5 (apolipoprotein A5)
